Organism: Danio rerio
Source: Gene Ontology annotations
Aspect: molecular function
Evidence codes: IEA electronic annotation

Genes annotated directly: enables, IEA (8):
aldh3a1, aldh3a2a, aldh3a2b, aldh3b4, far1, gapdh, gapdhs, si:dkey-97m3.1

Further genes annotated to more specific terms (11):
- adh8b (alcohol dehydrogenase 8b)
- aldh16a1 (aldehyde dehydrogenase 16 family, member A1)
- aldh18a1 (aldehyde dehydrogenase 18 family, member A1)
- aldh1l2 (aldehyde dehydrogenase 1 family, member L2)
- aldh4a1 (aldehyde dehydrogenase 4 family, member A1)
- aldh5a1 (aldehyde dehydrogenase 5 family, member A1 (succinate-semialdehyde dehydrogenase))
- aldh7a1 (aldehyde dehydrogenase 7 family, member A1)
- aldh8a1 (aldehyde dehydrogenase 8 family, member A1)
- aldh9a1a.1 (aldehyde dehydrogenase 9 family, member A1a, tandem duplicate 1)
- aldh9a1a.2 (aldehyde dehydrogenase 9 family, member A1a, tandem duplicate 2)
- aldh9a1b (aldehyde dehydrogenase 9 family, member A1b)

GO term: oxidoreductase activity, acting on the aldehyde or oxo group of donors, NAD or NADP as acceptor
Catalysis of an oxidation-reduction (redox) reaction in which an aldehyde or ketone (oxo) group acts as a hydrogen or electron donor and reduces NAD or NADP.
Identifier: GO:0016620
Parent terms: is a oxidoreductase activity, acting on the aldehyde or oxo group of donors
Child terms with annotated genes: 3-chloroallyl aldehyde dehydrogenase activity (1); aldehyde dehydrogenase [NAD(P)+] activity (13); glutamate-5-semialdehyde dehydrogenase (NADP+) activity (1); succinate-semialdehyde dehydrogenase [NAD(P)+] activity (1); glyceraldehyde-3-phosphate dehydrogenase (phosphorylating, [NAD(P)+] ) activity (2); alcohol-forming very long-chain fatty acyl-CoA reductase (NADP+) activity (2); alcohol-forming long-chain fatty acyl-CoA reductase (NADP+) activity (2)
